microRNA set: Stroke lacunar
Species: Homo sapiens
Database: miEAA, MNDR precursor

microRNAs (141):
- hsa-mir-125b-2
- hsa-let-7e
- hsa-mir-30e
- hsa-mir-483
- hsa-mir-20b
- hsa-mir-32
- hsa-mir-370
- hsa-let-7b
- hsa-mir-27a
- hsa-mir-495
- hsa-mir-222
- hsa-mir-339
- hsa-mir-18b
- hsa-let-7d
- hsa-mir-629
- hsa-mir-22
- hsa-mir-487a
- hsa-mir-15b
- hsa-mir-342
- hsa-mir-182
- hsa-mir-25
- hsa-mir-584
- hsa-mir-652
- hsa-mir-877
- hsa-mir-491
- hsa-mir-494
- hsa-mir-20a
- hsa-mir-301a
- hsa-mir-424
- hsa-mir-125b-1
- hsa-mir-675
- hsa-mir-140
- hsa-mir-1468
- hsa-mir-425
- hsa-mir-30b
- hsa-mir-888
- hsa-mir-340
- hsa-mir-146a
- hsa-mir-106b
- hsa-mir-659
- hsa-mir-744
- hsa-mir-99a
- hsa-mir-29c
- hsa-mir-195
- hsa-mir-15a
- hsa-mir-150
- hsa-mir-519d
- hsa-mir-96
- hsa-mir-490
- hsa-mir-215
- hsa-mir-192
- hsa-mir-149
- hsa-mir-423
- hsa-mir-23b
- hsa-mir-187
- hsa-let-7g
- hsa-mir-616
- hsa-mir-106a
- hsa-mir-335
- hsa-mir-143
- hsa-mir-502
- hsa-mir-574
- hsa-mir-26b
- hsa-mir-16-2
- hsa-mir-24-1
- hsa-mir-148b
- hsa-mir-485
- hsa-mir-2276
- hsa-mir-498
- hsa-mir-186
- hsa-mir-939
- hsa-mir-505
- hsa-mir-488
- hsa-mir-589
- hsa-let-7f-2
- hsa-mir-17
- hsa-mir-363
- hsa-mir-145
- hsa-mir-221
- hsa-mir-30a
- hsa-mir-552
- hsa-mir-627
- hsa-mir-891a
- hsa-mir-338
- hsa-mir-223
- hsa-mir-208a
- hsa-mir-493
- hsa-mir-185
- hsa-mir-138-1
- hsa-mir-34b
- hsa-mir-210
- hsa-mir-525
- hsa-let-7i
- hsa-mir-625
- hsa-mir-299
- hsa-mir-628
- hsa-mir-551b
- hsa-mir-671
- hsa-mir-135b
- hsa-mir-330
- hsa-mir-200b
- hsa-mir-93
- hsa-mir-151a
- hsa-mir-4485
- hsa-mir-29a
- hsa-mir-21
- hsa-mir-224
- hsa-mir-29b-1
- hsa-mir-331
- hsa-mir-214
- hsa-mir-183
- hsa-mir-487b
- hsa-mir-92b
- hsa-mir-361
- hsa-mir-30d
- hsa-mir-196a-2
- hsa-mir-122
- hsa-mir-377
- hsa-mir-362
- hsa-let-7c
- hsa-mir-4725
- hsa-mir-148a
- hsa-mir-191
- hsa-mir-374a
- hsa-mir-381
- hsa-mir-324
- hsa-mir-506
- hsa-mir-126
- hsa-mir-18a
- hsa-mir-125a
- hsa-mir-130a
- hsa-mir-668
- hsa-mir-519e
- hsa-mir-501
- hsa-mir-576
- hsa-mir-144
- hsa-mir-142
- hsa-mir-23a
- hsa-mir-130b
- hsa-mir-19a
- hsa-mir-532
